Organism: Mus musculus
Source: miEAA, MNDR mature

microRNAs (13):
- mmu-miR-126a-3p
- mmu-miR-126a-5p
- mmu-miR-126b-3p
- mmu-miR-126b-5p
- mmu-miR-139-3p
- mmu-miR-199a-3p
- mmu-miR-223-3p
- mmu-miR-291a-3p
- mmu-miR-291b-3p
- mmu-miR-292a-3p
- mmu-miR-294-3p
- mmu-miR-295-3p
- mmu-miR-99a-5p

microRNA set: acute myeloid leukemia
